Organism: Homo sapiens
Source: miEAA, miRWalk GO mature

microRNAs (24):
- hsa-miR-21-5p
- hsa-miR-26b-5p
- hsa-miR-92a-3p
- hsa-miR-373-3p
- hsa-miR-181b-5p
- hsa-miR-222-3p
- hsa-miR-182-5p
- hsa-miR-519d-3p
- hsa-miR-18b-5p
- hsa-miR-519a-3p
- hsa-miR-221-3p
- hsa-miR-16-5p
- hsa-miR-423-5p
- hsa-miR-103a-3p
- hsa-let-7e-5p
- hsa-miR-335-5p
- hsa-miR-15a-5p
- hsa-miR-124-3p
- hsa-miR-30c-2-3p
- hsa-miR-10a-5p
- hsa-miR-1-3p
- hsa-miR-372-3p
- hsa-miR-519c-3p
- hsa-miR-15b-5p

microRNA set: GO0008191 metalloendopeptidase inhibitor activity
